EVX1
Homo sapiens, Enrichr library Enrichr Submissions TF-Gene Coocurrence

Set type: genes that most often occur with a transcription factor in gene lists submitted by users
Resource: http://amp.pharm.mssm.edu/Enrichr

Genes (299):
ACTA1, ALDH1A2, ALX4, ARID3A, ATF3, AURKB, BARHL2, BARX1, BARX2, BCL11A, BHLHE23, BHLHE40, BMP4, BMP7, CACNA1A, CACNA1E, CBLN1, CCN2, CCND2, CDH1, CDKN1A, CDX1, CDX2, CELSR1, CHD6,
COL2A1, CXCL10, CYP1B1, CYP26A1, DDR2, DKK1, DLC1, DLK1, DLX1, DLX2, DLX3, DLX5, DLX6, DMRTA2, DNPEP, DPP4, EBF1, EBF2, EBF3, EDN1, EEF1A2, EFNA2, EFNA5, EGLN3, EGR1,
EGR2, EGR3, EMX1, EMX2, EN1, EN2, EOMES, ESRP1, EVX2, FEV, FEZF2, FGF18, FGF3, FGFR2, FGFR3, FLNC, FOS, FOSL2, FOXA1, FOXA2, FOXB1, FOXC1, FOXC2, FOXD1, FOXD3,
FOXF1, FOXF2, FOXG1, FOXQ1, FST, FZD10, GAD1, GADD45B, GATA2, GATA3, GATA4, GATA6, GBX2, GDNF, GFI1, GLI2, GRB7, GRIN1, GSC, GSX1, HAND1, HAND2, HES1, HHAT, HHEX,
HIC1, HNF1B, HOOK1, HOOK2, HOXA1, HOXA10, HOXA11, HOXA13, HOXA2, HOXA3, HOXA4, HOXA5, HOXA6, HOXA7, HOXA9, HOXB13, HOXB2, HOXB3, HOXB5, HOXB6, HOXB7, HOXB8, HOXB9, HOXC10, HOXC13,
HOXC4, HOXC6, HOXC8, HOXC9, HOXD1, HOXD10, HOXD11, HOXD12, HOXD13, HOXD3, HOXD8, HOXD9, ID4, IGF2, IGFBP3, INSM1, IRF1, IRF8, IRX1, IRX2, IRX3, IRX4, IRX5, ISL1, ISL2,
KLF4, LBX1, LEF1, LFNG, LHX1, LHX2, LHX3, LHX5, LHX6, LHX8, LHX9, LMX1A, LMX1B, LOXL2, LPAR1, MAFB, MECOM, MEIS1, MEIS2, MLF2, MMP25, MMP9, MNX1, MRTFA, MSX1,
MSX2, NCOA3, NEUROD1, NEUROD2, NEUROG1, NEUROG2, NFATC1, NFIL3, NFIX, NGFR, NKX12, NKX21, NKX22, NKX23, NKX25, NKX28, NKX32, NKX61, NKX62, NPPC, NPTX1, NR2E1, NR2F2, NR4A2, NR5A1,
NR5A2, NRN1, NRXN2, OLIG2, OLIG3, ONECUT1, ONECUT2, OSER1, OSR2, OTP, OTX1, OTX2, PAX1, PAX2, PAX3, PAX5, PAX6, PAX7, PAX9, PCDH8, PDGFB, PDGFRA, PDX1, PFKFB3, PHOX2B,
PITX1, PITX2, POU3F1, POU3F3, POU4F1, POU4F2, PRDM1, PRDM14, PRDM6, PRG2, PROX1, PRPH, PTGER4, PTP4A3, PXDN, RAX, RSPO3, RUNX1, S100G, SALL1, SALL3, SATB2, SGK1, SHH, SHOX2,
SIM2, SIX1, SIX2, SIX3, SLC6A2, SMAD7, SNAI1, SOCS3, SOX1, SOX17, SOX2, SOX21, SOX4, SOX9, SP5, SP8, TAL1, TBR1, TBX1, TBX15, TBX18, TBX2, TBX20, TBX3, TBX4,
TBX5, TBXT, TCF21, TFAP2A, TFAP2C, TINAGL1, TLX1, TLX3, TNC, TRPM2, TWIST1, UNCX, VAX1, VSIG2, WNT11, WNT3, WNT4, WNT5A, WT1, ZFHX3, ZIC1, ZIC2, ZIC5, ZMIZ1
